Organism: Mus musculus
Source: Gene Ontology annotations
Aspect: biological process
Evidence codes: IEA electronic annotation; ISO sequence orthology

Genes annotated directly (3):
- C130074G19Rik (RIKEN cDNA C130074G19 gene): involved in, IEA; ISO
- Chrna7 (cholinergic receptor, nicotinic, alpha polypeptide 7): involved in, ISO
- Grm2 (glutamate receptor, metabotropic 2): involved in, ISO; IEA

Further genes annotated to more specific terms (5):
Abcc1, Pim1, Pon3, Ptpn5, Sufu

GO term: regulation of response to drug
Any process that modulates the frequency, rate or extent of response to drug.
Identifier: GO:2001023
Parent terms: is a regulation of response to stimulus
Regulates: regulates response to xenobiotic stimulus
Child terms with annotated genes: regulation of xenobiotic detoxification by transmembrane export across the plasma membrane (1); positive regulation of response to drug (2); regulation of cellular response to drug (3)
